# PMC6084392-oncotarget-09-30253-s006.xls-geneset2-TF-miRNA-net-GFI1 GFI1

Organism: Homo sapiens
Source: Enrichr library Rummagene transcription factors
Set type: gene sets mined from supplementary tables of open-access papers
Resource: https://rummagene.com/

Genes (22):
NHLH2 COL24A1 TAFA1 KRT73 SMAD9 HTR4 BMX INSL5 TMPRSS15 GFI1 SLC34A1 SLC30A8 ABCG8 B3GNT6 ITGBL1 KHDRBS2 PCSK1 NEUROD6 PPP1R17 SLC7A10 STAC GARIN1B

Study: PMC6084392
